Set: Spondylarthropathy
Species: Homo sapiens
Database: Enrichr library Rare Diseases AutoRIF ARCHS4 Predictions
Set type: genes associated with a disease
Resource: https://amp.pharm.mssm.edu/geneshot/

Genes (200):
CD40, CD274, FCER1G, DOCK2, HCK, ELL, MGAT1, LILRB3, TNFRSF14, ADGRE5, CSK, RIN3, IRF1, OSCAR, TOM1, SQOR, CD53, SLAMF7, GBP2, NLRC5, AP5B1, VASP, SIGLEC1, IL10RA, PIM3,
PPM1M, AOAH, EFHD2, CEBPB, LYN, ADA2, EHD1, SOD2, ADORA2A, PARP12, SPHK1, SMAP2, GPSM3, LCP2, HELZ2, TMEM127, RAPGEF1, LILRA6, NCF2, STXBP2, IL27, TYROBP, CYTH4, WIPF1, NFKB2,
GPR84, SLC43A2, IRF9, ARRB2, IRF5, PLEKHO1, LSP1, MVP, VAV1, ARHGAP4, TNFAIP2, CYTH1, TRIM25, RPS6KA1, IL1RN, SIGLEC9, GPR132, TRAF1, NPL, OGFR, PIK3R5, IFNGR2, CYBA, PRKCD, ARID5A,
HLA-A, TBXAS1, LILRB4, SLC15A3, MX2, GRAMD1A, CSF2RB, TGFB1, OASL, TICAM1, PLEKHO2, NCF1, CXCL16, MYO1G, HLA-B, CCR1, CTSZ, ACSL1, HLA-E, LITAF, BCL3, TAP1, CASP5, CTSS, TLR8,
APOBR, NCF1B, GRN, IFI30, PTPN6, THEMIS2, IL6R, ADAM8, SIRPA, FGR, ZNFX1, ITGAX, ARHGAP30, NCKAP1L, PPP1R18, NINJ1, RASSF5, SECTM1, LGALS9, GNAI2, CD68, CCR5, MMP19, PML, SOCS3,
AMPD3, ADGRE2, NCF1C, FMNL1, MOB3C, LCP1, SPI1, CSF1R, TNF, AQP9, PILRA, APOL3, PIK3AP1, SLC2A6, PSAP, GMIP, TCIRG1, NOD2, MAN2B1, ARAP1, TNIP1, PTAFR, RNF19B, PARP10, ZC3H12A,
HCLS1, LILRB2, SUSD6, STX11, WAS, ICAM1, EMILIN2, MAPKAPK2, RELB, EHBP1L1, C5AR1, ARHGAP27, METRNL, MYO9B, CD4, TNFRSF1B, FCGRT, IRF7, CCRL2, STAT6, LAPTM5, MSC, SOCS1, TLR2, C1QC,
IL4R, SRC, UNC93B1, NFKBIE, MPEG1, C3AR1, NFKB1, PFKFB3, STAT5A, ARHGAP45, IRAK2, DHX58, CHST11, SH3BP1, FERMT3, CD14, TNFAIP8, ELF4, TYMP, LILRB1, PLAUR, SBNO2, RHOG, PTPN1, STK40
